# PMC10363146-41598 2023 38681 MOESM1 ESM.pdf-332-CREM CREM

Organism: Homo sapiens
Source: Enrichr library Rummagene transcription factors
Set type: gene sets mined from supplementary tables of open-access papers
Resource: https://rummagene.com/

Genes (22):
- ADGRL2 (adhesion G protein-coupled receptor L2)
- DGKD (diacylglycerol kinase delta)
- DOCK5 (dedicator of cytokinesis 5)
- EFNB2 (ephrin B2)
- EPHA2 (EPH receptor A2)
- GRIK3 (glutamate ionotropic receptor kainate type subunit 3)
- HEATR5B (HEAT repeat containing 5B)
- HNRNPR (heterogeneous nuclear ribonucleoprotein R)
- ITGB1 (integrin subunit beta 1)
- KCTD20 (potassium channel tetramerization domain containing 20)
- LRRC42 (leucine rich repeat containing 42)
- MYADM (myeloid associated differentiation marker)
- NOL4L (nucleolar protein 4 like)
- PCSK5 (proprotein convertase subtilisin/kexin type 5)
- PGM2L1 (phosphoglucomutase 2 like 1)
- PSMD11 (proteasome 26S subunit, non-ATPase 11)
- RND1 (Rho family GTPase 1)
- SEMA4C (semaphorin 4C)
- SPRY4 (sprouty RTK signaling antagonist 4)
- STAM (signal transducing adaptor molecule)
- TCF23 (transcription factor 23)
- UPF2 (UPF2 regulator of nonsense mediated mRNA decay)

Study: PMC10363146
